Organism: Saccharomyces cerevisiae S288C
Source: Saccharomyces Genome Database phenotype annotations

Genes whose perturbation gives this phenotype (14):
- STE50 (Ste50p): reduction of function, classical genetics, α-factor (2μM), severe defect in shmoo formation; fail to form polarized structures at 1 and 2 hours, and after 4 ho PMID:30650049
- BNI1 (formin BNI1): null, classical genetics, alpha-factor (5 uM) PMID:15961405
- PEP5 (tethering complex subunit PEP5): reduction of function, classical genetics PMID:3524852
- CHO1 (CDP-diacylglycerol-serine O-phosphatidyltransferase): null, classical genetics, α-factor, ~4% of cells exhibit shmoo morphology in the null mutant compared to ~82% of wt cells PMID:36517018
- ERG4 (delta(24(24(1)))-sterol reductase): null, classical genetics, arrest in G1 phase but greater than 90% fail to form a mating projection PMID:17895367
- GAA1 (GPI-anchor transamidase subunit GAA1): reduction of function, classical genetics PMID:3524852
- HYP2 (translation elongation factor eIF-5A): conditional, classical genetics, elevated temperature (37°C) | alpha-factor (10 ug/ml, 2 hr), 7.7% of wild-type levels PMID:24923804
- BUD6 (formin-mediated actin nucleation enhancer): null, classical genetics, alpha-factor, majority of pheromone treated cells are unbudded (99%) with some (17%) forming polarized mating proj PMID:9082982
- DHH1 (DExD/H-box ATP-dependent RNA helicase DHH1): null, classical genetics, severe defect PMID:18182159; conditional, classical genetics, permissive temperature, severe defect with only 75% able to form shmoos relative to wt cells PMID:28455591; reduction of function, classical genetics, severe defect with only 52% able to form shmoos relative to wt cells PMID:28455591
- MIY2 (ubiquitinyl hydrolase 1): null, classical genetics, pheromone PMID:39798877
- CDC42 (Rho family GTPase CDC42): conditional, classical genetics, at non-permissive temperatures, above 30°C PMID:31940256; reduction of function, classical genetics PMID:31940256
- BEM3 (GTPase-activating protein BEM3): overexpression, classical genetics, alpha-factor PMID:17914457
- POG1 (Pog1p): overexpression, classical genetics, decreased alpha-factor induced mating projection formation observed in an sst1 null background PMID:9927449
- YPK1 (serine/threonine protein kinase YPK1): overexpression, classical genetics, α-factor (10μM), statistically significant drop in the frequency of shmoo formation PMID:25378585

Phenotype: shmoo formation: decreased
An alteration of morphology such that the cell has a mating projection, formed in response to mating pheromone by cells of Saccharomyces and other fungi with similar life cycles. Named after the Al Capp cartoon character, whose shape it resembles.
